Gene set: 12782714-Figure2
Species: Homo sapiens
Database: Harmonizome dataset GeneSigDB Published Gene Signatures
Study: PMID:12782714
Link: http://genesigdb.org/genesigdb/signaturedetail.jsp?signatureId=12782714-Figure2
Set type: PubMedID
Association: gene-PubMedID associations by PubMedID of publication reporting gene signature
Measurement: association by data aggregation

Genes (101):
- ADD3 (adducin 3)
- AKAP9 (A-kinase anchoring protein 9)
- AKR1C1 (aldo-keto reductase family 1 member C1)
- ANOS1 (anosmin 1)
- APOE (apolipoprotein E)
- AQP3 (aquaporin 3 (Gill blood group))
- ATOX1 (antioxidant 1 copper chaperone)
- AXL (AXL receptor tyrosine kinase)
- BATF (basic leucine zipper ATF-like transcription factor)
- BCL2 (BCL2 apoptosis regulator)
- BCL9 (BCL9 transcription coactivator)
- CASP1 (caspase 1)
- CD1D (CD1d molecule)
- CD8A (CD8 subunit alpha)
- CDC25B (cell division cycle 25B)
- CDKN2D (cyclin dependent kinase inhibitor 2D)
- COX10 (cytochrome c oxidase assembly factor heme A:farnesyltransferase COX10)
- CPSF1 (cleavage and polyadenylation specific factor 1)
- CREBBP (CREB binding lysine acetyltransferase)
- CRIP2 (cysteine rich protein 2)
- CSF3R (colony stimulating factor 3 receptor)
- CX3CR1 (C-X3-C motif chemokine receptor 1)
- CYLD (CYLD lysine 63 deubiquitinase)
- DPP4 (dipeptidyl peptidase 4)
- DUSP1 (dual specificity phosphatase 1)
- EDN3 (endothelin 3)
- EHD1 (EH domain containing 1)
- ENPP2 (ectonucleotide pyrophosphatase/phosphodiesterase 2)
- F5 (coagulation factor V)
- FABP5 (fatty acid binding protein 5)
- FBP1 (fructose-bisphosphatase 1)
- FGFR1 (fibroblast growth factor receptor 1)
- FYB1 (FYN binding protein 1)
- GATA3 (GATA binding protein 3)
- GLUL (glutamate-ammonia ligase)
- GSTP1 (glutathione S-transferase pi 1)
- HLA-DMA (major histocompatibility complex, class II, DM alpha)
- HLA-DOA (major histocompatibility complex, class II, DO alpha)
- IFIT1 (interferon induced protein with tetratricopeptide repeats 1)
- IFITM1 (interferon induced transmembrane protein 1)
- IL11RA (interleukin 11 receptor subunit alpha)
- IL1B (interleukin 1 beta)
- IL1R2 (interleukin 1 receptor type 2)
- IL4R (interleukin 4 receptor)
- IRF7 (interferon regulatory factor 7)
- ISG15 (ISG15 ubiquitin like modifier)
- ISG20 (interferon stimulated exonuclease gene 20)
- ITGAE (integrin subunit alpha E)
- ITGB1 (integrin subunit beta 1)
- IVD (isovaleryl-CoA dehydrogenase)
- JUN (Jun proto-oncogene, AP-1 transcription factor subunit)
- JUNB (JunB proto-oncogene, AP-1 transcription factor subunit)
- KLF4 (KLF transcription factor 4)
- KLRC1 (killer cell lectin like receptor C1)
- LDLRAD4 (low density lipoprotein receptor class A domain containing 4)
- LRP8 (LDL receptor related protein 8)
- LTB (lymphotoxin beta)
- MAL (mal, T cell differentiation protein (MAL blood group))
- MCM2 (minichromosome maintenance complex component 2)
- METAP2 (methionyl aminopeptidase 2)
- MMP9 (matrix metallopeptidase 9)
- MNDA (myeloid cell nuclear differentiation antigen)
- MPST (mercaptopyruvate sulfurtransferase)
- MRC1 (mannose receptor C-type 1)
- MYBL2 (MYB proto-oncogene like 2)
- NDUFA7 (NADH:ubiquinone oxidoreductase subunit A7)
- NHERF1 (NHERF family PDZ scaffold protein 1)
- NINJ2 (ninjurin 2)
- PASK (PAS domain containing serine/threonine kinase)
- PEX12 (peroxisomal biogenesis factor 12)
- PF4 (platelet factor 4)
- PIGC (phosphatidylinositol glycan anchor biosynthesis class C)
- PLCG1 (phospholipase C gamma 1)
- PLCG2 (phospholipase C gamma 2)
- PLS3 (plastin 3)
- PMP22 (peripheral myelin protein 22)
- POU2AF1 (POU class 2 homeobox associating factor 1)
- PRKACA (protein kinase cAMP-activated catalytic subunit alpha)
- PRLR (prolactin receptor)
- PTGER4 (prostaglandin E receptor 4)
- PVT1 (Pvt1 oncogene)
- RNASE2 (ribonuclease A family member 2)
- S100A12 (S100 calcium binding protein A12)
- SATB1 (SATB homeobox 1)
- SELL (selectin L)
- SELPLG (selectin P ligand)
- SLC7A9 (solute carrier family 7 member 9)
- STAT4 (signal transducer and activator of transcription 4)
- TAF7 (TATA-box binding protein associated factor 7)
- TCF7L2 (transcription factor 7 like 2)
- TEAD4 (TEA domain transcription factor 4)
- TFAP2A (transcription factor AP-2 alpha)
- TLE1 (TLE family member 1, transcriptional corepressor)
- TNFSF10 (TNF superfamily member 10)
- TOB1 (transducer of ERBB2, 1)
- TPMT (thiopurine S-methyltransferase)
- TPR (translocated promoter region, nuclear basket protein)
- TUBB1 (tubulin beta 1 class VI)
- UBE2C (ubiquitin conjugating enzyme E2 C)
- UGT2B10 (UDP glucuronosyltransferase family 2 member B10)
- WWP1 (WW domain containing E3 ubiquitin protein ligase 1)
